# ML149

Organism: Homo sapiens
Source: Probes & Drugs

Targets (4):
- ALDH1A1 (aldehyde dehydrogenase 1 family member A1): biochemical pActivity 4.45
- AMPC: biochemical pActivity 6.5
- HPGD (15-hydroxyprostaglandin dehydrogenase): biochemical pActivity 7.05
- HTT (huntingtin): biochemical pActivity 5.6
